Set: Adenocarcinoid tumor
Species: Homo sapiens
Database: Enrichr library Rare Diseases AutoRIF Gene Lists
Set type: genes associated with a disease
Resource: https://amp.pharm.mssm.edu/geneshot/

Genes (24):
APC, BLK, BRAF, CD55, CDH1, CDX2, CEACAM5, EGFR, ESD, FAU, GAN, KRAS, MKI67, MLANA, MLH1, MSH2, MUC5AC, MUC6, NKX2-1, NODAL, NRAS, PIK3CA, PMS2, SYP
